Organism: Mus musculus
Source: ChIP-Atlas target genes
Method: ChIP-seq peaks within 5 kb of the transcription start site, averaged over public experiments; at most 1,000 genes are listed

Genes ranked by mean peak score (48):
- Tcstv3 (2 cell stage variable group member 3)
- Or6c213 (olfactory receptor family 6 subfamily C member 213)
- Abhd6 (abhydrolase domain containing 6)
- Kpna1 (karyopherin subunit alpha 1)
- Wwox (WW domain-containing oxidoreductase)
- Il31ra (interleukin 31 receptor A)
- Cldn34d (claudin 34D)
- Csf2ra (colony stimulating factor 2 receptor, alpha, low-affinity (granulocyte-macrophage))
- Brox (BRO1 domain and CAAX motif containing)
- Aida (axin interactor, dorsalization associated)
- Esr1 (estrogen receptor 1 (alpha))
- Dchs2 (dachsous cadherin related 2)
- Oasl1 (2'-5' oligoadenylate synthetase-like 1)
- Tent5c (terminal nucleotidyltransferase 5C)
- Sspn (sarcospan)
- Asmt (acetylserotonin O-methyltransferase)
- Zfp143 (zinc finger protein 143)
- Cbr3 (carbonyl reductase 3)
- Lypd11 (Ly6/PLAUR domain containing 11)
- Zfp263 (zinc finger protein 263)
- Ifna13 (interferon alpha 13)
- Crebzf (CREB/ATF bZIP transcription factor)
- Cdh12 (cadherin 12)
- Zfp598 (zinc finger protein 598)
- Vmn2r102 (vomeronasal 2, receptor 102)
- Trim50 (tripartite motif-containing 50)
- Taar7a (trace amine-associated receptor 7A)
- Taar6 (trace amine-associated receptor 6)
- Fam227b (family with sequence similarity 227, member B)
- Dtwd1 (DTW domain containing 1)
- Znhit1 (zinc finger, HIT domain containing 1)
- Plod3 (procollagen-lysine, 2-oxoglutarate 5-dioxygenase 3)
- Copz1 (coatomer protein complex, subunit zeta 1)
- Stap2 (signal transducing adaptor family member 2)
- Mpnd (MPN domain containing)
- Or51f1e (olfactory receptor family 51 subfamily F member 1E)
- Mtrnr2l7 (mt-Rnr2 like 7)
- Erdr1x (erythroid differentiation regulator 1 x)
- Nemf (nuclear export mediator factor)
- Wdr27 (WD repeat domain 27)
- Gcgr (glucagon receptor)
- 1600012H06Rik (RIKEN cDNA 1600012H06 gene)
- Vmn2r4 (vomeronasal 2, receptor 4)
- Dcaf5 (DDB1 and CUL4 associated factor 5)
- Scn8a (sodium channel, voltage-gated, type VIII, alpha)
- Rasip1 (Ras interacting protein 1)
- Izumo1 (izumo sperm-egg fusion 1)
- Tmem125 (transmembrane protein 125)

Factor: Ruvbl1 (RuvB-like AAA ATPase 1)
